# Vsx2 (visual system homeobox 2)

Organism: Mus musculus
Source: RegNetwork

Targets (677):
1700016L04Rik 1700025C18Rik 1700094M24Rik 1700121N20Rik 2010310C07Rik 4921509O07Rik 4930425K10Rik 4930429F24Rik 4930453L07Rik 4930502A04Rik 4930511A02Rik 4930578I06Rik 4932412D23Rik 4933400B14Rik 4933425B07Rik 5031426D15Rik 9430019J16Rik 9930014A18Rik A230028O05Rik A330102I10Rik A630075F10Rik A830019L24Rik Abtb3 Ackr4 Actbl2
Adamts19 Adamts6 Add3 Adgrg6 Ahcyl2 AI118078 Anks1b Ap5b1 Apold1 Aqp4 Armh4 Arnt2 Arpp21 Asap1 Asb18 Asic4 Asphd1 Atoh7 B3gat1 B3glct B430010I23Rik B930092H01Rik Bag1 BC055402 Bhlhe41
Bsx C130083M11Rik C1qtnf1 Ca12 Ca8 Cabp4 Cacna2d2 Cacnb1 Cadm3 Calm2 Calr Camk2n1 Capg Cav3 Ccdc149 Ccdc172 Ccdc192 Cdc45 Cdh6 Cdk15 Cdr1os Celf2 Chic2 Ckmt1 Clrn1
Cmip Cnksr3 Coxfa4l2 Cplx3 Cpsf4l Cpxm2 Cracdl Crybg2 Cspg4 Ctnna2 Cux1 Cyth2 D230030E09Rik D430036J16Rik D630013N20Rik D7Ertd443e Dbx1 Ddi1 Dlx6os1 Dnah2 Dnajc5b Drd3 Duoxa2 E130006D01Rik E330013P04Rik
E530011L22Rik Ecm1 Ecm2 Elf5 Elmo2 Emx2os Enah Eps8 Etv1 Etv5 Etv6 Evi2b Ext2 F730043M19Rik Fam124a Farp2 Fate1 Fetub Fgf6 Filip1 Flrt3 Foxa1 Foxd3 Frmpd4 Gan
Gap43 Gata3un Gbx2 Gjd2 Glyatl3 Gm10466 Gm10636 Gm11426 Gm11437 Gm12070 Gm18409 Gm19689 Gm20063 Gm20554 Gm4371 Gm5095 Gm5148 Gm6249 Gm826 Gnas Gnaz Gnb1 Gpr174 Gpr88 Gprc5c
Gramd2b Hadhb Hand2 Hcrt Hmx2 Hoatz Homer3 Hoxc10 Ift122 Ift81 Impg2 Insrr Insyn2b Ipcef1 Iqcj Iqschfp Ism1 Kcna1 Kcnh4 Kcnip3 Kcnma1 Kcnrg Klf12 Klhl14 Krt25
Krtap2-20 Krtap3-3 Lemd1 Lhx9 Lix1 Lmo1 Lmo3 Lpar3 Lppos Lrrc3b Lrrc4 Lrrc47 Lrrc4b Lrrtm1 Lsm1 Lsm14a Mab21l1 Mageb3 Mast4 Mbnl3 Mdga1 Mdga2 Mecom Med23 Med24
Meg3 Mgat4c Micu2 Mir105 Mir1191 Mir1192 Mir1195 Mir124-2hg Mir1251 Mir129-2 Mir130c Mir135b Mir1896 Mir1901 Mir1902 Mir1905 Mir1906-1 Mir1906-2 Mir1927 Mir1931 Mir1936 Mir1942 Mir1945 Mir1946b Mir1950
Mir1963 Mir1970 Mir1971 Mir200a Mir200b Mir207 Mir218-2 Mir21b Mir21c Mir28c Mir3110 Mir327 Mir344i Mir3470a Mir34b Mir34c Mir3964 Mir3967 Mir3969 Mir429 Mir453 Mir466j Mir466k Mir467f Mir503hg
Mir5110 Mir5113 Mir5116 Mir5120 Mir5126 Mir5128 Mir5130 Mir5131 Mir5136 Mir599 Mir6237 Mir6240 Mir6338 Mir6341 Mir6343 Mir6349 Mir6350 Mir6356 Mir6361 Mir6362 Mir6377 Mir6378 Mir6379 Mir6387 Mir6398
Mir6402 Mir6411 Mir6417 Mir6538 Mir6541 Mir687 Mir691 Mir693 Mir695 Mir704 Mir707 Mir709 Mir721 Mir762 Mir873b Mir879 Mir9-2hg Mitf mmu-let-7c-1-3p mmu-let-7c-5p mmu-miR-101b-3p mmu-miR-101b-5p mmu-miR-1193-3p mmu-miR-1193-5p mmu-miR-1196-3p
mmu-miR-1196-5p mmu-miR-1197-3p mmu-miR-1197-5p mmu-miR-1199-3p mmu-miR-1199-5p mmu-miR-124-3p mmu-miR-124-5p mmu-miR-1247-3p mmu-miR-1247-5p mmu-miR-1251-3p mmu-miR-1251-5p mmu-miR-128-2-5p mmu-miR-128-3p mmu-miR-129-2-3p mmu-miR-129-5p mmu-miR-134-3p mmu-miR-134-5p mmu-miR-135b-3p mmu-miR-135b-5p mmu-miR-137-3p mmu-miR-137-5p mmu-miR-140-3p mmu-miR-140-5p mmu-miR-143-3p mmu-miR-143-5p
mmu-miR-145a-3p mmu-miR-145a-5p mmu-miR-149-3p mmu-miR-149-5p mmu-miR-152-3p mmu-miR-152-5p mmu-miR-15b-3p mmu-miR-15b-5p mmu-miR-16-2-3p mmu-miR-16-5p mmu-miR-181a-1-3p mmu-miR-181a-2-3p mmu-miR-181a-5p mmu-miR-181b-1-3p mmu-miR-181b-2-3p mmu-miR-181b-5p mmu-miR-181c-3p mmu-miR-181c-5p mmu-miR-181d-3p mmu-miR-181d-5p mmu-miR-183-3p mmu-miR-183-5p mmu-miR-1839-3p mmu-miR-1839-5p mmu-miR-1843a-3p
mmu-miR-1843a-5p mmu-miR-186-3p mmu-miR-186-5p mmu-miR-187-3p mmu-miR-187-5p mmu-miR-188-3p mmu-miR-188-5p mmu-miR-1930-3p mmu-miR-1930-5p mmu-miR-1965 mmu-miR-1966-3p mmu-miR-1966-5p mmu-miR-196a-2-3p mmu-miR-196a-5p mmu-miR-200a-3p mmu-miR-200a-5p mmu-miR-200b-3p mmu-miR-200b-5p mmu-miR-208a-3p mmu-miR-208a-5p mmu-miR-208b-3p mmu-miR-208b-5p mmu-miR-216a-3p mmu-miR-216a-5p mmu-miR-216b-3p
mmu-miR-216b-5p mmu-miR-218-1-3p mmu-miR-218-2-3p mmu-miR-218-5p mmu-miR-219-2-3p mmu-miR-219-5p mmu-miR-21a-3p mmu-miR-21a-5p mmu-miR-23b-3p mmu-miR-23b-5p mmu-miR-24-1-5p mmu-miR-24-3p mmu-miR-27b-3p mmu-miR-27b-5p mmu-miR-299a-3p mmu-miR-299a-5p mmu-miR-301a-3p mmu-miR-301a-5p mmu-miR-3065-3p mmu-miR-3065-5p mmu-miR-3067-3p mmu-miR-3067-5p mmu-miR-3072-3p mmu-miR-3072-5p mmu-miR-3077-3p
mmu-miR-3077-5p mmu-miR-3078-3p mmu-miR-3078-5p mmu-miR-3082-3p mmu-miR-3082-5p mmu-miR-3084-3p mmu-miR-3084-5p mmu-miR-3088-3p mmu-miR-3088-5p mmu-miR-3094-3p mmu-miR-3094-5p mmu-miR-30a-3p mmu-miR-30a-5p mmu-miR-3100-3p mmu-miR-3100-5p mmu-miR-3102-3p mmu-miR-3102-3p.2-3p mmu-miR-3102-5p mmu-miR-3102-5p.2-5p mmu-miR-3108-3p mmu-miR-3108-5p mmu-miR-3109-3p mmu-miR-3109-5p mmu-miR-32-3p mmu-miR-32-5p
mmu-miR-322-3p mmu-miR-322-5p mmu-miR-323-3p mmu-miR-323-5p mmu-miR-328-3p mmu-miR-328-5p mmu-miR-329-3p mmu-miR-329-5p mmu-miR-331-3p mmu-miR-331-5p mmu-miR-344-3p mmu-miR-344-5p mmu-miR-344e-3p mmu-miR-344e-5p mmu-miR-344g-3p mmu-miR-344g-5p mmu-miR-346-3p mmu-miR-346-5p mmu-miR-34b-3p mmu-miR-34b-5p mmu-miR-34c-3p mmu-miR-34c-5p mmu-miR-3544-3p mmu-miR-3544-5p mmu-miR-362-3p
mmu-miR-362-5p mmu-miR-365-1-5p mmu-miR-365-3p mmu-miR-370-3p mmu-miR-370-5p mmu-miR-374b-3p mmu-miR-374b-5p mmu-miR-380-3p mmu-miR-380-5p mmu-miR-382-3p mmu-miR-382-5p mmu-miR-411-3p mmu-miR-411-5p mmu-miR-421-3p mmu-miR-421-5p mmu-miR-429-3p mmu-miR-429-5p mmu-miR-449a-3p mmu-miR-449a-5p mmu-miR-449b mmu-miR-449c-3p mmu-miR-449c-5p mmu-miR-455-3p mmu-miR-455-5p mmu-miR-465b-3p
mmu-miR-465b-5p mmu-miR-465c-3p mmu-miR-465c-5p mmu-miR-466f mmu-miR-485-3p mmu-miR-485-5p mmu-miR-486-3p mmu-miR-486-5p mmu-miR-491-3p mmu-miR-491-5p mmu-miR-494-3p mmu-miR-494-5p mmu-miR-500-3p mmu-miR-500-5p mmu-miR-501-3p mmu-miR-501-5p mmu-miR-504-3p mmu-miR-504-5p mmu-miR-5109 mmu-miR-5134-3p mmu-miR-5134-5p mmu-miR-532-3p mmu-miR-532-5p mmu-miR-5615-3p mmu-miR-5615-5p
mmu-miR-592-3p mmu-miR-592-5p mmu-miR-598-3p mmu-miR-598-5p mmu-miR-668-3p mmu-miR-668-5p mmu-miR-669h-3p mmu-miR-679-3p mmu-miR-679-5p mmu-miR-680 mmu-miR-684 mmu-miR-693-3p mmu-miR-693-5p mmu-miR-744-3p mmu-miR-744-5p mmu-miR-758-3p mmu-miR-758-5p mmu-miR-875-3p mmu-miR-875-5p mmu-miR-879-3p mmu-miR-879-5p mmu-miR-96-3p mmu-miR-96-5p mmu-miR-99a-3p mmu-miR-99a-5p
Msx1 Mtus1 Myo1d Myod1 Naalad2 Naif1 Nbl1 Nectin3 Nes Neurod4 Neurog1 Nkx2-3 Npy1r Nr1h5 Nt5dc2 Oaf Odam Ogdhl Oprm1 Or10g7 Or1i2 Or2w6 Or4e1 Or6n1 Orc4
Otop3 Otx2 Ovol1 Pakap Pax3 Pax4 Pax6 Pcdh9 Pde1b Pdzrn3 Pdzrn4 Peli2 Pgrmc1 Phc2 Phox2b Phtf1 Pigv Pik3r3 Pitx1 Pitx2 Pkd1 Pkdcc Pldi Plekhd1os Plpp1
Plpp6 Plxna4os1 Pnkd Pnrc2 Polr3b Pop5 Pou4f2 Pou4f3 Ppp1r12a Prkab1 Prkar2a Prxl2a Ptch2 Pthlh Ptprf Pttg1ip2 Pym1 Rag1 Ralyl Rap1gds1 Rapgef1 Rb1 Rbm12b2 Rbm4 Rcan1
Rgs17 Rmst Rpl34 Rpl34-ps1 Rpp25 Rps25 Rptoros Rreb1 Rtn4r Satb1 Sccpdh Scgn Schip1 Scn5a Scrt1 Sel1l Sele Sema5b Sema6d Sergef Sh3kbp1 Siah1a Siah3 Slc24a2 Slc26a7
Slc35a1 Slc9a2 Slitrk4 Snai3 Snora19 Snx24 Sox6 Sppl3 Srm Ssbp3 Stpg2 Sult1a1 Syne2 Taf4b Tafa4 Tcerg1l Tcf7 Tcf7l2 Tdrd5 Tectb Thra Thumpd2 Tiprl Tmem229b Tmem253
Tmem256 Tmem9 Tomm40 Tomm7 Toporsl Trib1 Trp63 Ttr Uchl3 Unc5c Uncx Upk2 Upp2 Usp2 Uts2 Vangl1 Vwc2l Wbp11 Wfdc2 Wnt10a Xpo1 Zfhx2 Zfhx4 Zfp385b Zfp652os
Zmat4 Zmynd8
